Organism: Homo sapiens
Source: Harmonizome dataset GO Biological Process Annotations 2023
Set type: biological process
Association: gene-biological process associations from curated gene annotations
Measurement: association by literature curation

Genes (5):
- FGF2 (fibroblast growth factor 2)
- IL12B (interleukin 12B)
- IL12RB1 (interleukin 12 receptor subunit beta 1)
- IL23A (interleukin 23 subunit alpha)
- IL23R (interleukin 23 receptor)

Gene list: positive regulation of cell fate commitment
Any process that activates, maintains or increases the frequency or rate of cell fate commitment. Cell fate commitment is the commitment of cells to specific cell fates and their capacity to differentiate into particular kinds of cells. Positional information is established through protein signals that emanate from a localized source within a cell (the initial one-cell zygote) or within a developmental field. (Gene Ontology, GO_0010455)
Link: http://amigo.geneontology.org/amigo/term/GO_0010455
